Organism: Mus musculus
Source: MSigDB 2026.2.Mm, GO molecular function

Members (5):
- Lgals3 (lectin, galactose binding, soluble 3)
- Ms4a2 (membrane-spanning 4-domains, subfamily A, member 2)
- Fcer1a (Fc receptor, IgE, high affinity I, alpha polypeptide)
- Fcer1g (Fc receptor, IgE, high affinity I, gamma polypeptide)
- Fcer2a (Fc receptor, IgE, low affinity II, alpha polypeptide)

Set: GOMF_IGE_BINDING
IgE binding
Exact source: GO:0019863
